Organism: Mus musculus
Source: DIANA-TarBase v9

Targets supported by HITS-CLIP (1):
- Zfr (zinc finger RNA binding protein)

microRNA: mmu-miR-376a-3p
